Organism: Candida dubliniensis CD36
Source: Gene Ontology annotations
Aspect: molecular function
Evidence codes: IEA electronic annotation

Genes annotated directly (2):
- CD36_30470 (uncharacterized protein): enables, IEA
- CD36_72670 (uncharacterized protein): enables, IEA

GO term: protein phosphatase binding
Binding to a protein phosphatase.
Identifier: GO:0019903
Parent terms: is a phosphatase binding
